abnormality of the vitamin b12 metabolism
Homo sapiens, Harmonizome dataset HPO Gene-Disease Associations

Link: http://compbio.charite.de/hpoweb/showterm?id=HP:0004341
Set type: phenotype
Association: gene-phenotype associations by mapping disease genes to disease phenotypes
Measurement: association by data aggregation

Genes (16):
ABCD4, AMN, CBLIF, CUBN, GUCY2C, HCFC1, LMBRD1, MCEE, MMAA, MMAB, MMACHC, MMADHC, MMUT, MTR, MTRR, SUCLA2
